Organism: Homo sapiens
Source: Harmonizome dataset WikiPathways Pathways 2024
Set type: pathway
Association: protein-pathway associations from curated pathways
Measurement: association by literature curation

Genes (11):
- ADORA1 (adenosine A1 receptor)
- ADORA2A (adenosine A2a receptor)
- ADORA2B (adenosine A2b receptor)
- ADORA3 (adenosine A3 receptor)
- LPAR4 (lysophosphatidic acid receptor 4)
- LPAR6 (lysophosphatidic acid receptor 6)
- LTB4R (leukotriene B4 receptor)
- P2RY1 (purinergic receptor P2Y1)
- P2RY2 (purinergic receptor P2Y2)
- P2RY4 (pyrimidinergic receptor P2Y4)
- P2RY6 (pyrimidinergic receptor P2Y6)

Gene list: Nucleotide GPCRs
Link: https://www.wikipathways.org/pathways/WP80.html
